# SMAD5 (SMAD family member 5)

Organism: Homo sapiens
Source: ChEA3 tissue library, muscle
Content: genes co-expressed with the factor in samples of this tissue

Co-expressed genes (300):
MIB1, TASOR, PTAR1, APPBP2, SP3, TTC3, UBXN7, ZBTB41, ATF2, PJA2, SMARCAD1, PDS5A, CREB1, AQR, RAB11FIP2, ITCH, LRRC58, ZDHHC17, ZNF12, DNAJB14, CAND1, PRKD3, ATP11B, MAN1A2, CSNK1G3,
FNDC3A, MOB1A, COG3, BBX, ATP7A, SF3B1, RLIM, CTDSPL2, POLI, ZNF148, TCF12, SLC30A6, ZNF260, NUFIP2, KLHL9, ZMYM1, ATM, VPS54, ZMYM4, CMTR2, EXOC5, APAF1, BCLAF1, ZNF84, PDS5B,
TBL1XR1, STAM2, SRPK2, LEMD3, AKAP11, PPP4R2, DCAF17, GNB4, NSD3, MIER3, PHACTR2, SUDS3, ACAP2, ZZZ3, WRN, VIRMA, GLCE, ZDHHC20, PIKFYVE, CFAP97, DCP2, ZKSCAN1, PIK3C2A, ZFYVE16, MON2,
ZNF451, PBRM1, TRPM7, SPRED1, PDZD8, XPO1, MAGI3, POT1, DMXL1, RO60, CDC42BPA, KATNBL1, EEIG2, CHD9, ETNK1, ZNF624, GTF2A1, TASOR2, TTC14, ZC3H11A, AKT3, ZFR, KIF2A, NUDT21, G2E3,
EIF3E, THOC2, SPICE1, ERCC6L2, ARHGAP5, GDI2, PTEN, NPHP3, ARB2A, WDR11, RAB22A, MIS18BP1, ANKRD13C, CCDC14, OTULIN, CDK13, TRIQK, GABPA, QSER1, NPAT, SRBD1, STAG1, WDR48, TRMT5, ZNF292,
PIBF1, ZNF644, PPP4R3B, ZNF184, FAR1, PTBP3, CEP57, NBN, ELMOD2, DOCK1, RYK, N4BP2, SLC39A9, CEP290, DDX6, AFF4, MKLN1, KLF12, LATS1, ASB7, MFAP3, PHIP, DENND4C, BPNT2, EDEM3,
RNF217, TP53BP1, ZNF559, ZSCAN12, STT3B, ATR, SIKE1, ETAA1, CEP120, TRIM33, PTPRG, YES1, G3BP1, DHX15, TOPORS, CNOT6L, KBTBD6, RC3H2, SMC5, LPGAT1, CPLANE1, PAFAH1B2, LRP6, USP34, BTBD7,
SOCS4, SENP6, LCA5, ZMYM2, DYNC2H1, TPR, TBC1D5, DNAJC13, DPY19L4, DMTF1, RAB3GAP2, RBPJ, SS18, TNKS, DCUN1D4, SNX14, KCTD3, CEP97, RAP2A, MINDY2, AEBP2, FAT4, DCAF16, WASHC4, RBM27,
ARID4B, SMC6, LIN7C, ANKIB1, HEATR1, CILK1, RLF, TMEM263, RP11-382A20.3, PANK3, MAP3K2, SETX, SPIN1, ZBTB1, SESTD1, SKIL, PRKDC, SHLD2, WAPL, BBS9, SREK1, MTX3, GMPS, AZIN1, VMA21,
CEP192, PLEKHA8, TBCEL, ZNF678, BTAF1, ARFGEF1, FNDC3B, AGPS, PAN3, KCTD12, PGAP1, EVI5, PRRC1, SKIC3, KDM5A, FHIP2A, CCNT1, UBA6, ARFIP1, ZBTB10, CSNK1A1, PRPF40A, ZNF322, CCDC88A, FKTN,
RBM12, ARHGAP12, ZFP30, CLTC, RAB33B, PWWP2A, ATL3, KIAA1586, ATF6, BBS10, DNAJC3, ZNF81, TMEM39A, MARCKS, TAOK1, LMBR1, RBMS3, SESN3, NRAS, BNIP2, NF1, SCLT1, ANKRD50, LMAN1, BAG5,
FER, C2CD5, ZNF614, INTS2, PKN2, RAPGEF6, AHI1, GOLM2, TENT2, LSM11, PRKCI, TAF2, ZKSCAN8, ZNF627, XRN2, TGFBR1, TMOD3, MIER1, COPB1, TMEM168, ZNF616, PHF6, ZNF841, BRWD3, CEP170
